Organism: Homo sapiens
Source: Enrichr library lncHUB lncRNA Co-Expression
Set type: genes whose expression correlates most with the named gene across public RNA-seq samples
Resource: https://amp.pharm.mssm.edu/lnchub/

Genes (100):
- ACSL5 (acyl-CoA synthetase long chain family member 5)
- ADAP1 (ArfGAP with dual PH domains 1)
- ANKRD40CL (ANKRD40 C-terminal like)
- ANKS4B (ankyrin repeat and sterile alpha motif domain containing 4B)
- ANO9 (anoctamin 9)
- APOBEC1 (apolipoprotein B mRNA editing enzyme catalytic subunit 1)
- ASCL2 (achaete-scute family bHLH transcription factor 2)
- ATP10B (ATPase phospholipid transporting 10B (putative))
- AXIN2 (axin 2)
- B3GNT3 (UDP-GlcNAc:betaGal beta-1,3-N-acetylglucosaminyltransferase 3)
- BAIAP2L2 (BAR/IMD domain containing adaptor protein 2 like 2)
- BCL2L14 (BCL2 like 14)
- BCL2L15 (BCL2 like 15)
- C12orf43 (chromosome 12 open reading frame 43)
- C5orf52 (chromosome 5 open reading frame 52)
- CALML4 (calmodulin like 4)
- CAPN10 (calpain 10)
- CASP6 (caspase 6)
- CCL24 (C-C motif chemokine ligand 24)
- CDCA7 (cell division cycle associated 7)
- CDH17 (cadherin 17)
- CDK8 (cyclin dependent kinase 8)
- CDX1 (caudal type homeobox 1)
- CDX2 (caudal type homeobox 2)
- CEACAM5 (CEA cell adhesion molecule 5)
- CLDN7 (claudin 7)
- CLIC1 (CLIC family member 1)
- CLRN3 (clarin 3)
- COX19 (cytochrome c oxidase assembly factor COX19)
- DCTPP1 (dCTP pyrophosphatase 1)
- DOK4 (docking protein 4)
- DPEP1 (dipeptidase 1)
- EFNA2 (ephrin A2)
- EPCAM (epithelial cell adhesion molecule)
- EPHB2 (EPH receptor B2)
- EPS8L3 (EPS8 signaling adaptor L3)
- ETHE1 (ETHE1 persulfide dioxygenase)
- FAM3D (FAM3 metabolism regulating signaling molecule D)
- FERMT1 (FERM domain containing kindlin 1)
- FUT3 (fucosyltransferase 3 (Lewis blood group))
- FUT5 (fucosyltransferase 5)
- FUT6 (fucosyltransferase 6)
- GMDS (GDP-mannose 4,6-dehydratase)
- GPA33 (glycoprotein A33)
- GPR35 (G protein-coupled receptor 35)
- GPX2 (glutathione peroxidase 2)
- GSKIP (GSK3B interacting protein)
- GUCY2C (guanylate cyclase 2C)
- HEPH (hephaestin)
- HKDC1 (hexokinase domain containing 1)
- HNF1A (HNF1 homeobox A)
- HNF4A (hepatocyte nuclear factor 4 alpha)
- HNF4G (hepatocyte nuclear factor 4 gamma)
- IL22RA1 (interleukin 22 receptor subunit alpha 1)
- LGALS4 (galectin 4)
- LHFPL5 (LHFPL tetraspan subfamily member 5)
- LLGL2 (LLGL scribble cell polarity complex component 2)
- LY6G6D (lymphocyte antigen 6 family member G6D)
- MISP (mitotic spindle positioning)
- MNX1 (motor neuron and pancreas homeobox 1)
- MOGAT3 (monoacylglycerol O-acyltransferase 3)
- MUC13 (mucin 13, cell surface associated)
- MYO1A (myosin IA)
- MYO7B (myosin VIIB)
- NEK3 (NIMA related kinase 3)
- NOX1 (NADPH oxidase 1)
- NOXO1 (NADPH oxidase organizer 1)
- PDSS1 (decaprenyl diphosphate synthase subunit 1)
- PHB1 (prohibitin 1)
- PHGR1 (proline, histidine and glycine rich 1)
- PLS1 (plastin 1)
- POC1B (POC1 centriolar protein B)
- POF1B (POF1B actin binding protein)
- PPA1 (inorganic pyrophosphatase 1)
- PPP1R14D (protein phosphatase 1 regulatory inhibitor subunit 14D)
- PRELID2 (PRELI domain containing 2)
- PRR13 (proline rich 13)
- PRR15L (proline rich 15 like)
- R3HDML (R3H domain containing like)
- RNF43 (ring finger protein 43)
- SATB2 (SATB homeobox 2)
- SLC26A6 (solute carrier family 26 member 6)
- SLC44A3 (solute carrier family 44 member 3)
- SMAGP (small cell adhesion glycoprotein)
- SPIRE2 (spire type actin nucleation factor 2)
- SPMIP10 (sperm microtubule inner protein 10)
- TLDC2 (TBC/LysM-associated domain containing 2)
- TMEM150B (transmembrane protein 150B)
- TMEM238L (transmembrane protein 238 like)
- TMEM45B (transmembrane protein 45B)
- TMEM54 (transmembrane protein 54)
- TRABD2A (TraB domain containing 2A)
- TRAP1 (TNF receptor associated protein 1)
- TRIM15 (tripartite motif containing 15)
- TSPAN8 (tetraspanin 8)
- USH1C (USH1 protein network component harmonin)
- VIL1 (villin 1)
- XK (X-linked Kx blood group antigen, Kell and VPS13A binding protein)
- YAE1 (YAE1 maturation factor of ABCE1)
- ZNF511 (zinc finger protein 511)

Set: LINC02313
